# ZNF681 (zinc finger protein 681)

Organism: Homo sapiens
Source: ChEA3 tissue library, prostate
Content: genes co-expressed with the factor in samples of this tissue

Co-expressed genes (300):
ZNF492, ZNF98, RP11-1E11.1, SSX2B, SSX2, ZNF716, GRM8, RALGPS2, GUCY1A2, ZNF100, VN1R110P, FAM111B, ZNF729, SMC1B, ZGRF1, RO60, ANKRD26P1, ZNF43, AC010091.1, CEP97, PEX1, GABRB2, SSX3, ZNF723, NUCKS1,
RGS2, ZBTB10, SSX6P, RP11-345K9.3, TPTE, BMP6P1, ZNF676, ZNF726, ZNF93, RP3-422G23.4, GABRA1, VIL1, SLITRK6, SMPDL3A, GUCY2D, RP11-746P2.3, AKAP9, SSX9P, GXYLT1P3, SPATA31C2, TMT1A, AC005307.3, FAM20B, RP11-561N12.2, CLRN3,
CCND1, ZNF724, ZNF738, KRR1, WDR17, RP13-16H11.9, PON1, HNF4G, ZNF253, IQSEC2, ALDH3A2, RP4-725G10.4, ODR4, ZBTB41, CGB2, WDR72, TPR, SGCZ, RP11-407N17.3, CTAG1B, RSBN1L, AF277315.13, PGGT1B, APPL1, PRSS41,
GAS2, PEG10, LMBR1, APLN, PCDHA10, CTAG1A, IGLVV-58, PCDHB11, PCDHB8, ZNF789, ACBD5, DPPA5, HACE1, A1CF, DDX43P3, KNOP1P5, DOK6, IGLVI-56, RASGEF1A, CCDC144CP, PHF3, SOCS2P2, AVPR1A, RP11-402P6.15, C2CD5,
SUDS3, PCDHA13, POU4F2, RIBC2, CTD-3187F8.6, VN1R87P, SCLT1, PRLR, ATG12, ZNF85, ALG10B, JAKMIP2, MAGEC2, TRIM36, HBE1, GABRB1, PPP1R9A, RP13-492C18.2, ZNF675, C5, RBMY1A1, ALDH5A1, EPHA3, TMT1B, ABRACL,
SMARCC1, GPATCH2, GPALPP1, ZBTB11, CR769776.3, OR8B4, REPS1, PCDHA5, RRAGD, CTAG2, NKX2-5, CHRNE, SV2A, ZNF678, LL22NC03-30E12.13, ZNF736, PUS7L, MDGA2, MAGEB2, TM4SF5, TRIM35, LCORL, POLR1F, TMEM170B, RPGRIP1L,
PBLD, KRAS, NDUFS1, SCN2A, OR8B12, HSD17B11, ZNF99, CYCSP41, ZNF273, SLC47A1P1, RP11-728D14.6, ZNF844, ARID4B, NHSL1, PCDHB17P, DBX2, ZNF254, IRAK1BP1, ASTN1, DPEP3, ZDHHC17, GMCL1, RASA4CP, HNF1A, MGAT4C,
MAGEL2, RBM22P5, SRRM3, ZNF141, GON4L, TRIM24, MUC13, ZNF570, ASB9, ZNF829, NDUFA5, PHIP, MAGEA4, OR8C1P, BNIP3P30, LYRM2, MIS18BP1, SCAF11, OR8D2, RAB33B, ELOVL6, RP11-603B24.1, TMEM65, PCDHB13, QRSL1P1,
ATG10, ZFP30, RASA4, IGLVIV-59, PCDHA8, KIAA1143, CEP350, PLA2G3, OR8B3, ATAD5, PCDHB2, GIGYF2, GRIN2D, RSPH3, VPS36, JPH3, LRRCC1, MCM8, ZNF268, AP1AR, CAMK2D, SLC38A4, ZNF107, CGN, UGT8,
ZNF727, HYCC2, PTCD1, EDA2R, OR8B8, DENND6A, GSTCD, RP1-142F18.2, THAP5, ANKRD30B, KIF5A, METTL15, ZFP62, AC255093.1, AC255093.2, VWA5B2, MEIOC, MTR, TSPAN8, FAM171B, ZNF849P, ZFP37, BP-21201H5.1, TCF15, SNX13,
RBMY2EP, NEK11, DNAJC21, MAPKAPK5, UCHL5, RBM20, ZNF680, SRGAP2B, GFY, PTH2, VPS13B, YBX2, CSRNP2, METTL14, AL592183.1, KDM5A, GRIK4, RSL24D1P3, CILP2, MIA2, ABCB10, DHTKD1, RAB21, MRPL42, SCYL3,
CEP135, ZNF567, PTPRB, ZNF620, NUP107, ARHGAP18, LIMS1, ANGEL2, NEMP1, FSAF1, PAIP2B, PAWR, DCAF12L2, TOP2B, FAR2, TMEM106B, OXR1, SKIDA1, EEA1, NUDT21, RP11-344E13.1, CCKBR, CHRM2, N4BP2, PCDH20
